oxidoreductase activity, acting on the aldehyde or oxo group of donors, disulfide as acceptor
Rattus norvegicus, Gene Ontology annotations

Catalysis of an oxidation-reduction (redox) reaction in which an aldehyde or ketone (oxo) group acts as a hydrogen or electron donor and reduces a disulfide.

Identifier: GO:0016624
Synonyms: oxidoreductase activity, acting on the aldehyde or oxo group of donors, disulphide as acceptor
Parent terms: is a oxidoreductase activity, acting on the aldehyde or oxo group of donors
Child terms with annotated genes: branched-chain 2-oxo acid dehydrogenase activity (2); oxoglutarate dehydrogenase (succinyl-transferring) activity (2); pyruvate dehydrogenase (acetyl-transferring) activity (3); 2-oxoadipate dehydrogenase activity (1)
Aspect: molecular function
Evidence codes: IEA electronic annotation; ISO sequence orthology

Genes annotated directly (1):
- Dhtkd1 (dehydrogenase E1 and transketolase domain containing 1): enables, IEA; ISO

Genes annotated directly: enables, IEA (5):
Bckdha, Ogdh, Ogdhl, Pdha1, Pdha2

Further genes annotated to more specific terms (2):
Bckdhb Pdhb
